Organism: Danio rerio
Source: Gene Ontology annotations
Aspect: biological process
Evidence codes: IBA biological aspect of ancestor; IDA direct assay; IEA electronic annotation; ISS sequence or structural similarity

Genes annotated directly (4):
- cgasa (cyclic GMP-AMP synthase a): acts upstream of or within, IDA PMID:32285982
- ttr (transthyretin (prealbumin, amyloidosis type I)): involved in, IBA
- uraha (urate (5-hydroxyiso-) hydrolase a): acts upstream of or within, IDA PMID:16952372; ISS PMID:16462750 | involved in, IEA; IBA
- urahb (urate (5-hydroxyiso-) hydrolase b): involved in, IEA; IBA

Further genes annotated to more specific terms (5):
- ada (adenosine deaminase)
- pnp4a (purine nucleoside phosphorylase 4a)
- uox (urate oxidase)
- prtfdc1a (phosphoribosyl transferase domain containing 1a)
- xdh (xanthine dehydrogenase)

GO term: purine nucleobase metabolic process
The chemical reactions and pathways involving purine nucleobases, one of the two classes of nitrogen-containing ring compounds found in DNA and RNA, which include adenine and guanine.
Identifier: GO:0006144
Synonyms: purine base metabolic process; purine base metabolism
Parent terms: is a nucleobase metabolic process; is a purine-containing compound metabolic process
Child terms with annotated genes: purine nucleobase catabolic process (2); purine nucleobase biosynthetic process (3); guanine metabolic process (2); hypoxanthine metabolic process (2); xanthine metabolic process (1)
